ZNF135 (zinc finger protein 135)
Homo sapiens, ChEA3 tissue library, prostate

Content: genes co-expressed with the factor in samples of this tissue

Co-expressed genes (300):
SLC27A1, KDM5D, ZSCAN18, RERE, L3MBTL1, ZNF875, LARGE1, SZT2, CARD8, ARID1B, ZNF333, ZNF439, PHF21B, ANKS3, GARNL3, TNS1, GTF2IRD2B, PIGL, ZNF814, LRCH3, GTF2IRD2, CCDC40, SORBS2, ECHDC2, ENOSF1,
MYO1F, KIAA1755, FRMD4A, MAN1C1, KATNIP, TRANK1, SNED1, CIITA, TPCN2, TRAPPC12, TTLL3, KIF13B, P2RX4, CGNL1, MAGI2, ACAP1, MYO15B, CFLAR, ITPR1, STARD9, ZFP14, SECISBP2, CECR2, TMEM178B, ADCY2,
NUMA1, WTIP, SYNE1, ZNF577, THADA, C2CD3, MACF1, AKAP13, RILPL2, FARP1, ZNF841, PXYLP1, ACSF3, SEMA4D, TMEM106A, DET1, MTMR3, NRIP2, HDAC4, PDZRN3, GSTM2, ZNF321P, CUX2, ACSS1, DNHD1,
ZNF250, SATB1, CEP68, IGFBP5, GRK3, BOC, NHSL2, GSDMB, POGZ, TSHZ2, TMEM63A, IRGQ, AKNA, RBFOX3, CACNA1C, GARRE1, CA5B, INSR, EZH1, ZNF555, NPHP3, CHST12, ASPG, DNAAF9, ZNF506,
ZNF649, CHD6, ADHFE1, HIC1, SNRNP70, RREB1, SETBP1, PNPLA7, PPP1R12B, SPDYE16, RP11-188C12.2, PAPPA, MLLT6, SPDYE2, TRIM56, SMG6, KLF8, MYLK, ACOT11, NBPF19, HECTD4, TNRC6B, WDR27, IKBKB, CC2D2A,
APOL4, AP000347.2, PLEKHA5, SSBP2, KLHL6, HEMK1, FBXL20, SMARCA2, ABCA8, LDLRAD4, NFIB, CBFA2T2, GOLGA2P5, EVA1C, BAZ2B, SLC22A20P, ZNF224, CSPG4P12, C15orf40, MPDZ, ANO7, EXD3, POLR2J3, PXMP4, UTRN,
MYO9A, NR4A1, ZNF274, SMG1P7, VPS13D, PIEZO2, KCND3, PHLDB3, UBAP1L, EP300, ZNF445, KALRN, INO80D, PBX1, ZNF704, NEIL1, ATXN1, POU6F1, AOPEP, KANK1, MCF2L, ZNF793, MYH11, DDX17, NRDE2,
CARINH, ABCA9, NLRC3, PCDHGA6, CRACR2A, DPY19L2P2, CLMN, RP11-10O17.1, ZFP36, MBD5, MEIS1, DRC3, ITIH5, ZNF587B, DIP2A, ZNF662, ZNF418, PCSK7, KDM4B, METTL21A, GK5, RYR3, COL4A3, WFDC1, SFI1,
ACACB, ARHGEF7, ZNF331, NPIPB4, NOTCH2, MAML3, ZNF552, SMG1P1, DACH1, MAPKAPK5, UTY, HOOK3, GLB1L3, SBF2, KCNC4, PROB1, GPRASP1, KCNMB1, ZNF626, ZNF417, BBS5, CREBBP, VIPR1, FAM120B, ANKRD36,
PLA2R1, HERC1, ZNF606, ZNF532, SMAD2, MLYCD, RBM47, CCDC30, OLA1P3, PHYKPL, ZNF493, MDM4, PLEKHM1P1, COL4A4, PER2, DAAM2, SYT17, RP11-124L9.2, CPNE4, SYTL4, ZNF568, ADAM33, CICP14, TBCK, AP4S1,
UNC80, HPS4, HIF3A, HELB, ARMCX4, SYMPK, ZNF154, ELMO1, SYNPO2, LENG8, RGPD5, ARHGAP8, DPY19L3, LPP, TACC2, NIBAN3, NWD1, VPS53, TNRC6C, CTD-2245F17.3, FGF13, MAU2, DMD, AFF1, RP11-192H23.4,
ASPA, CEACAM19, RUNX1T1, ZNF383, CACNB2, ZNF677, MYH7B, SMTN, ZNF587, POU5F2, PRR34, AFDN, TTC34, ASH1L, GGA1, ZNF611, SEC31B, WNK2, RP11-308D16.2, ZZEF1, PARD3B, CRTC3, AMN1, EPC1, ERVW-1
